regulation of establishment of endothelial barrier (GO:1903140)
Rattus norvegicus, miEAA, GO Annotations indirect mature

microRNAs (4):
rno-miR-29a-3p, rno-miR-199a-5p, rno-miR-203a-3p, rno-miR-133a-5p
